GO term: triglyceride mobilization
Species: Candida parapsilosis CDC317
Database: Gene Ontology annotations
Description: The release of triglycerides, any triester of glycerol, from storage within cells or tissues, making them available for metabolism.
Identifier: GO:0006642
Synonyms: triacylglycerol mobilization
Parent terms: is a triglyceride metabolic process
Aspect: biological process
Evidence codes: IEA electronic annotation

Genes annotated directly (2):
- CPAR2_210230 (uncharacterized protein): acts upstream of or within, IEA
- CPAR2_401090 (bifunctional triglyceride lipase/lysophosphatidylethanolamine acyltransferase): acts upstream of or within, IEA
